Organism: Danio rerio
Source: Gene Ontology annotations
Aspect: molecular function
Evidence codes: IBA biological aspect of ancestor; IEA electronic annotation

Genes annotated directly (4):
- picalmb (phosphatidylinositol binding clathrin assembly protein b): enables, IEA; IBA
- si:ch211-11n16.2 (si:ch211-11n16.2): enables, IBA
- eea1 (early endosome antigen 1): enables, IBA
- zfyve1 (zinc finger, FYVE domain containing 1): enables, IBA

Genes annotated directly: enables, IEA (7):
picalma, si:ch211-200p22.4, snap91a, wu:fj42b12, zfyve16, zfyve9a, zfyve9b

GO term: 1-phosphatidylinositol binding
Binding to a phosphatidylinositol, a glycophospholipid with its sn-glycerol 3-phosphate residue is esterified to the 1-hydroxyl group of 1D-myo-inositol.
Identifier: GO:0005545
Parent terms: is a phospholipid binding
